Gene list: Acute myeloblastic leukemia type 1
Species: Homo sapiens
Database: Enrichr library Rare Diseases GeneRIF ARCHS4 Predictions
Set type: genes associated with a disease
Resource: https://www.ncbi.nlm.nih.gov/gene/about-generif

Genes (200):
ABCA7, ABTB1, ACTR2, ADAM8, ADAR, ADCY7, ADGRE2, ADGRE5, AKNA, ALOX5, AOAH, AP5B1, APBB1IP, APOBR, ARAP1, ARHGAP25, ARHGAP27, ARHGAP30, ARHGAP4, ARHGAP45, ARHGEF1, ARHGEF2, ARRB2, ATG16L2, BCL3,
C5AR1, CCDC88B, CCR1, CD300LB, CD4, CDC42SE1, CFP, CHST11, CHST15, CORO1A, COTL1, CSF2RB, CSK, CTDSP1, CTSS, CYBB, CYTH1, CYTH4, DCAF15, DENND3, DENND4B, DNM2, DOCK2, DOCK8, DOK3,
EFHD2, EHBP1L1, ELF4, ELL, EMILIN2, EML3, EVI2B, FBRS, FCGR2C, FERMT3, FGR, FMNL1, GAK, GBP2, GMIP, GNAI2, GPSM3, GRK2, GRK6, HCK, HCLS1, HLA-A, HLA-B, HLA-E, IGF2R,
IKZF1, IL10RA, IL17RA, IL6R, IRAK3, ISY1-RAB43, ITGAM, ITGAX, KDM2A, KLF13, LAPTM5, LCP1, LCP2, LGALS9, LILRA1, LILRB2, LILRB3, LITAF, LRCH4, LRRC25, LSP1, LYN, MAN2B1, MAP3K3, MAPKAPK2,
MCL1, MGAT1, MPEG1, MSN, MX2, MYH9, MYO1F, MYO1G, MYO9B, NADK, NBEAL2, NCF1, NCF1B, NCF2, NCF4, NCKAP1L, NFAM1, NFKB2, NLRC5, NOD2, NRROS, OGFR, OSCAR, PARVG, PBX2,
PICALM, PIK3AP1, PIK3CD, PIK3R5, PILRA, PLCB2, PLEKHO2, PPM1M, PPP1R18, PPP6R1, PREX1, PRKCD, PRMT2IP, PTAFR, PTK2B, PTPN6, PTPRC, PTPRJ, R3HDM4, RAB35, RAPGEF1, RASSF2, RASSF5, RELT, RHOG,
RIN3, RPS6KA1, SBNO2, SH3BP1, SHKBP1, SIGLEC9, SIPA1, SLC12A6, SLC6A6, SMAP2, SP1, SPI1, SSH2, STAT5B, STAT6, STK40, STX11, STXBP2, SUN2, SYK, TAP1, TBC1D2B, TBXAS1, TCIRG1, TEP1,
TGFB1, THEMIS2, TLN1, TLR2, TLR4, TLR8, TMEM127, TNFRSF14, TNFRSF1B, TNIP1, TRAPPC10, TRAPPC14, TRIM25, TYK2, UNC13D, UNC93B1, VASP, VSIR, WAS, WDR81, WIPF1, XPO6, ZDHHC18, ZNF592, ZYX
